ICD10 insulin-dependent diabetes mellitus E10
Homo sapiens, Enrichr library UK Biobank GWAS v1

Set type: genes mapped to variants associated with a trait
Resource: https://www.ukbiobank.ac.uk/tag/gwas/

Genes (11):
DDR1, HLA-DQB1, IER3, INS, MAS1L, MICA, TH, TNXB, TRIM10, ZBTB9, ZKSCAN4
